# alcohol sulfotransferase activity (GO:0004027)

Organism: Homo sapiens
Source: miEAA, GO Annotations indirect mature

microRNAs (2):
hsa-miR-24-3p, hsa-miR-335-5p
